Organism: Homo sapiens
Source: Enrichr library Azimuth 2023
Set type: marker genes of a cell type
Resource: https://azimuth.hubmapconsortium.org/

Genes (9):
- COL6A3 (collagen type VI alpha 3 chain)
- PDGFRB (platelet derived growth factor receptor beta)
- BGN (biglycan)
- COL3A1 (collagen type III alpha 1 chain)
- NOTCH3 (notch receptor 3)
- RGS5 (regulator of G protein signaling 5)
- ITGA1 (integrin subunit alpha 1)
- CALD1 (caldesmon 1)
- COL1A1 (collagen type I alpha 1 chain)

Set: Fetal Development-L1-Smooth Muscle Cells
